Organism: Danio rerio
Source: Gene Ontology annotations
Aspect: biological process
Evidence codes: IMP mutant phenotype

Genes annotated directly (2):
- bcar1 (BCAR1 scaffold protein, Cas family member): acts upstream of or within, IMP PMID:32973180
- prkd1 (protein kinase D1): acts upstream of or within, IMP PMID:23874489

Further genes annotated to more specific terms (2):
hoxc9a, stab2

GO term: regulation of lymphangiogenesis
Any process that modulates the frequency, rate or extent of lymphangiogenesis.
Identifier: GO:1901490
Synonyms: regulation of lymph vessel formation
Parent terms: is a regulation of anatomical structure morphogenesis
Regulates: regulates lymphangiogenesis
Child terms with annotated genes: positive regulation of lymphangiogenesis (2)
